muscle cramps
Homo sapiens, Harmonizome dataset HPO Gene-Disease Associations

Sudden and involuntary contractions of one or more muscles. (Human Phenotype Ontology, HP_0003394)

Link: http://compbio.charite.de/hpoweb/showterm?id=HP:0003394
Set type: phenotype
Association: gene-phenotype associations by mapping disease genes to disease phenotypes
Measurement: association by data aggregation

Genes (42):
AMPD1 AR ATP2A1 ATXN3 BSCL2 CASR CAV3 CHRNB1 CHRNE COL4A1 CPT2 DNA2 DOK7 FBXO38 FKRP GARS1 GFPT1 GLA GNA11 HINT1 HSPB1 ISCU KCNJ1 LAMP2 LDHA
MPZ MUSK MYF6 PFKM PGAM2 PGK1 PMP22 PYGM RAPSN SLC12A1 SLC12A3 SLC16A1 SMN1 SOD1 STIM1 TRAPPC11 VAPB
